Disease: non-syndromic X-linked intellectual disability 30
Species: Mus musculus
Database: Rat Genome Database disease ontology annotations
Description: A non-syndromic X-linked intellectual disability characterized by moderate to severe intellectual disability that has material basis in hemizygous mutation in the PAK3 gene on chromosome Xq23.
Identifier: DOID:0112051
Synonyms: INTELLECTUAL DISABILITY, X-LINKED 30; MRX30; MRX47; XLID30; X-linked intellectual developmental disorder 30; X-linked mental retardation 30
Parent terms: is a non-syndromic X-linked intellectual disability; is a X-linked recessive disease
Evidence codes: IAGP association of genotype and phenotype; ISO sequence orthology

Genes annotated directly (1):
- Pak3 (p21 (RAC1) activated kinase 3): IAGP from MouseDO; ISO from CTD; ISO from OMIM; 1 more
